Abnormal results of function study of kidney
Homo sapiens, Enrichr library PheWeb 2019

Set type: genes mapped to variants associated with a trait
Resource: http://pheweb.sph.umich.edu/

Genes (19):
- CITED2 (Cbp/p300 interacting transactivator with ED-rich tail 2)
- CLMB (calcimembrin)
- MARCHF11 (membrane associated ring-CH-type finger 11)
- IMMP2L (inner mitochondrial membrane peptidase subunit 2)
- TCF20 (transcription factor 20)
- RNF17 (ring finger protein 17)
- DCHS2 (dachsous cadherin-related 2)
- MAP3K7 (mitogen-activated protein kinase kinase kinase 7)
- UBE2E3 (ubiquitin conjugating enzyme E2 E3)
- NAALADL2 (N-acetylated alpha-linked acidic dipeptidase like 2)
- PLA2G12A (phospholipase A2 group XIIA)
- ATP12A (ATPase H+/K+ transporting non-gastric alpha2 subunit)
- FAM135B (family with sequence similarity 135 member B)
- DCAF8L2 (DDB1 and CUL4 associated factor 8 like 2)
- TDRD12 (tudor domain containing 12)
- RCBTB1 (RCC1 and BTB domain containing protein 1)
- TRIML1 (tripartite motif family like 1)
- JCAD (junctional cadherin 5 associated)
- PTPRN2 (protein tyrosine phosphatase receptor type N2)
